hypertrophic cardiomyopathy 11
Saccharomyces cerevisiae S288C, Alliance of Genome Resources disease annotations

A familial hypertrophic cardiomyopathy that has material basis in heterozygous mutation in the ACTC1 gene on chromosome 15q14.

Identifier: DOID:0110317
Synonyms: cardiomyopathy familial hypertrophic 11; CMH11
Parent terms: is a familial hypertrophic cardiomyopathy
Evidence codes: IEA electronic annotation

Associated genes (1):
- ACT1 (actin): implicated via orthology, IEA based on ACTC1 (Hsa), Act57B (Dme), Act88F (Dme)
